# endosome to lysosome transport via multivesicular body sorting pathway

Organism: Canis lupus familiaris
Source: Gene Ontology annotations
Aspect: biological process
Evidence codes: IEA electronic annotation

The directed movement of substances from endosomes to lysosomes by a pathway in which molecules are sorted into multivesicular bodies, which then fuse with the lysosome.

Genes annotated directly: involved in, IEA (4):
MVB12A, VCP, SNX32, LYST

Further genes annotated to more specific terms (2):
RUFY4, CHMP3

Identifier: GO:0032510
Synonyms: endosome to lysosome transport via MVB sorting pathway
Parent terms: is a endosome to lysosome transport; is a endosome transport via multivesicular body sorting pathway
Child terms with annotated genes: multivesicular body-lysosome fusion (2)
